Anthopleura cascaia: curated Gene Ontology annotations
Source: UniProt-GOA
Evidence codes: ISS sequence or structural similarity

extracellular region (cellular component, GO:0005576)
- A0A6I8WFP9 (Acatoxin 1): located in, ISS

nematocyst (cellular component, GO:0042151)
- A0A6I8WFP9: located in, ISS
